# abolished cell population growth on sulfate sulfur source

Organism: Schizosaccharomyces pombe
Source: PomBase single-locus phenotype annotations

A vegetative cell population growth phenotype in which a cell population does not grow in a medium containing sulfate ions as the sole sulfur source.

Genes whose perturbation gives this phenotype (2):
- sod1 (superoxide dismutase Sod1): sod1delta (deletion, cell growth assay) PMID:12073089
- sua1 (sulfate adenylyltransferase): sua1-SeR-2 (unknown, Not assayed or wild type, cell growth assay) PMID:14723223

Identifier: FYPO:0002753
Synonyms: abolished cell population growth on sulphate sulphur source; abolished vegetative cell population growth on sulfate ion sulfur source; cell population growth on sulfate sulfur source abolished
Parent terms: is a abolished vegetative cell population growth
